Relations of Homo sapiens HSPB6 in MSigDB transcription factor motif sets, through Pathway Commons

HSPB6 has its expression controlled by CREB1; JUN; MYOD1; PITX2; REPIN1; SP1; TAL1; TCF3; TCF4; TFAP4.